# eprosartan pharmacodynamics pathway

Organism: Homo sapiens
Source: Rat Genome Database Pathway Ontology annotations
Evidence codes: EXP inferred from experiment

The pathway of eprosartan-target interaction and of the biochemical or physiological responses to drug. The drug is an antagonist of the angiotensin II receptor type 1. Genetic variations can cause differences in the response of the organism to the drug.

Genes annotated directly: EXP from SMPDB (4):
REN, AGTR1, AGT, ACE

Identifier: PW:0002060
Parent terms: is a eprosartan drug pathway
